Disease: ectodermal dysplasia 12
Species: Xenopus tropicalis
Database: Alliance of Genome Resources disease annotations
Description: A hypohidrotic ectodermal dysplasia that has material basis in heterozygous mutation in the KDF1 gene on chromosome 1p36.11.
Identifier: DOID:0111652
Synonyms: ECTD12; ectodermal dysplasia 12, hypohidrotic/hair/tooth/nail type; KDF1-RELATED CONDITION
Parent terms: is a autosomal dominant disease; is a hypohidrotic ectodermal dysplasia
Evidence codes: IEA electronic annotation

Associated genes (1):
- kdf1 (keratinocyte differentiation factor 1): implicated via orthology, IEA based on KDF1 (Hsa)
